Transcription factor: FOXF2 (forkhead box F2)
Species: Homo sapiens
Database: ChEA3 tissue library, circulatory
Content: genes co-expressed with the factor in samples of this tissue

Co-expressed genes (300):
PTCH1, ALDH7A1, PROKR2, AC090954.5, CSTP2, SHISA3, CLU, FGFBP3, ABCB1, ALKAL1, RPS3AP53, SLC16A14, ERICH5, OLFM1, SLC35D3, OR10A3, TMEM120A, LTBP1, RP11-536P16.5, COLEC10, CTD-2033D24.2, LXN, SLC7A3, SCAP, BEND4,
LPIN2, COL6A4P1, IL31RA, OBSCN-AS1, CST2, DAG1, ENHO, PLA1A, LHCGR, TSPAN12, FOXF1, DUSP15, GALC, CST1, NAAA, PCSK6, TSPAN33, KCNK12, ABHD2, RHBDL3, RCN2, FGL1, GPR20, LY6L, FOXQ1,
CRABP1, DLK1, FOXJ1, SCARA3, LHFPL2, ST6GALNAC2, NTN1, AL078584.1, TACR3, HTR3A, RP11-713P14.1, DIO3, KLK13, AC019185.2, MTAPP1, RP11-366M4.12, CMTM6, ADIPOR1P1, MTATP6P18, DUX4L52, CEACAM18, MTND1P14, ASRGL1, FNBP1, AF186192.5,
TMX4, ATP4B, IHH, PON2, FRY, F11, ABCC1, GCGR, RP13-346H10.2, CNNM3, PCTP, TRAV8-2, FREM1, ATP9A, C1QTNF6, OSGIN2, NMUR2, FAXC, CACHD1, ANKS1A, HABP2, AK3, SCARB2, ST6GALNAC1, CERS4,
ZNF503, OVCH2, PGBD4P8, MYCN, HINT2P1, EMILIN3, ENAM, RTP5, LYZL1, TGFBR1, GUCY1B2, DCDC2C, GLRXP1, VWA5A, UNC93B7, TRPC3, PRUNE1P1, PAPLN, RP11-403B2.10, LINGO2, NUP58P1, NPM2, SPINK8, ADGRA3, ITGA6,
ADD1, NXPE3, DPY19L4, APLP2, STK26, HLA-A, KLK10, SLC38A4, SDK1, COL9A2, MBOAT1, HTT, SIGLEC17P, CHST8, GPR107, LRRC37A4P, TIAM2, ZNF853, SIRAL2, TXNDC16, BMPR2, ZNF251, RP11-651J20.1, IDO1, SLC38A2,
RP11-497J7.2, TRAV8-6, CBFA2T2, ANGPT2, FRZB, OR10A6, SMIM43, CTD-2021A8.2, SCUBE2, LAPTM4BP1, CALCOCO2, F2R, GGA2, ABCB10P3, HLA-W, WLS, KLKB1, ITGB5, TNRC18, TMEM100, RP11-114H24.2, TGFB3, PLPPR5, CNTRL, CD163L1,
OSTF1P1, GLI3, TNFSF10, TMTC1, TMEM123, TMA16P2, MTCYBP18, PHF8, HGSNAT, COL4A2, TMEM174, CARTPT, ORM1, PDZRN4, SUN1, CDH13, RPS20P5, IGLL3P, AC006509.4, PTPRN2, DNAJC5G, CHGA, ZNF608, TGOLN2, TNFRSF19,
CRYBG1, USP44, CYP2C61P, OR5E1P, RP11-434H6.2, PRPF38AP1, LYZL2, RTBDN, TBC1D2B, KCNK13, SH2D7, GNAQ, RP11-248C1.3, BHMT, ARHGEF17, BPGM, TWSG1, COL12A1, ORM2, TMT1A, AP2B1, CCL24, ANKRD20A10P, GCG, TMEM245,
BEND3P2, OPN3, CHCHD7, LL0XNC01-16G2.1, MEIS3P2, CBL, ACVR1, RAI2, VGLL4, ITPR1, MDK, ANKS6, WARS1P1, H6PD, MMP10, LNX1, RP11-467M13.2, RP11-680G24.1, FZD6, RANP7, PLPPR4, FGD6, DAPK1, MFHAS1, GHDC,
SNX1, TTTY25P, HLA-C, KIF13A, VEZT, RP11-757H14.2, ATP10D, FBN2, HNRNPA1P11, RP11-578F21.2, LPCAT3, SCT, SAMD14, TBC1D14, ZIC3, BCOR, TMTC2, THAP12P8, CRTAP, HERC2, AL050303.11, ATP11B, CLCN5, MAOA, ZNF552,
OR8D1, CTDSP2, RP3-469D22.1, POLD2P1, TTLL6, WNT16, RP11-79P5.3, LMCD1, THBD, CHST2, CFAP91, CROCCP1, GNAI1, NCOR1P2, MPPED1, IFNWP9, PIEZO1P1, BAZ2A, TLL1, RP11-451O18.1, SMARCA2, CTB-147C22.3, PRR18, RASL11A, LAPTM4BP2
